Phenotype: Intermittent hyperventilation
Species: Homo sapiens
Database: Human Phenotype Ontology gene annotations
Description: Episodic hyperventilation.
Identifier: HP:0004879
Synonyms: Episodic hyperventilation; Intermittent overbreathing
Parent terms: is a Hyperventilation

Genes with this phenotype in their diseases (7):
- CASK (calcium/calmodulin dependent serine protein kinase): syndromic X-linked intellectual disability Najm type (OMIM:300749, 1/6)
- CNTNAP2 (contactin associated protein 2): CNTNAP2-related developmental and epileptic encephalopathy (ORPHA:163681, occasional)
- FBP1 (fructose-bisphosphatase 1): Fructose-1,6-bisphosphatase deficiency (ORPHA:348, occasional)
- MECP2 (methyl-CpG binding protein 2): Rett syndrome (OMIM:312750, 2/2)
- RNU2-2 (RNA, U2 small nuclear 2): developmental and epileptic encephalopathy 119 (OMIM:621304, 6/7)
- SYT1 (synaptotagmin 1): Infantile hypotonia-oculomotor anomalies-hyperkinetic movements-developmental delay syndrome (ORPHA:522077, occasional)
- TCF4 (transcription factor 4): Pitt-Hopkins syndrome (OMIM:610954, 9/10)
